Curated Gene Ontology annotations of one organism
Evidence codes: EXP inferred from experiment

extracellular region (cellular component, GO:0005576)
- P0DX50 (Omega-ctenitoxin-Pb1a): located in, EXP PMID:26264023
- P0DX51 (GAMMA-ctenitoxin-Pb1a): located in, EXP PMID:26264023

Organism: Phoneutria boliviensis
